CAPN1
Homo sapiens, miEAA, miRTarBase mature

microRNAs (48):
- hsa-miR-1-3p
- hsa-miR-1184
- hsa-miR-1205
- hsa-miR-1249-5p
- hsa-miR-1321
- hsa-miR-1343-5p
- hsa-miR-140-3p
- hsa-miR-140-5p
- hsa-miR-149-3p
- hsa-miR-151a-5p
- hsa-miR-151b
- hsa-miR-17-3p
- hsa-miR-203b-5p
- hsa-miR-3158-5p
- hsa-miR-3173-3p
- hsa-miR-3177-3p
- hsa-miR-3188
- hsa-miR-34a-5p
- hsa-miR-4445-3p
- hsa-miR-4460
- hsa-miR-4493
- hsa-miR-4510
- hsa-miR-4708-3p
- hsa-miR-4728-5p
- hsa-miR-4739
- hsa-miR-4742-5p
- hsa-miR-4747-5p
- hsa-miR-4756-5p
- hsa-miR-4779
- hsa-miR-487a-5p
- hsa-miR-487b-5p
- hsa-miR-5196-5p
- hsa-miR-548al
- hsa-miR-6127
- hsa-miR-6129
- hsa-miR-6130
- hsa-miR-6133
- hsa-miR-6511b-5p
- hsa-miR-6718-5p
- hsa-miR-6785-5p
- hsa-miR-6797-5p
- hsa-miR-6809-5p
- hsa-miR-6811-5p
- hsa-miR-6883-5p
- hsa-miR-6891-5p
- hsa-miR-7150
- hsa-miR-939-5p
- hsa-miR-9500
